secondary piRNA processing
Sus scrofa, Gene Ontology annotations

A process leading to the generation of a functional secondary piRNA, involving a self-perpetuating piRNA loop, often called the ping-pong cycle, in which piRNAs are amplified by pairing with complementary transcripts (for example the transposable element mRNA target). In Drosophila, the processing involves the piwi proteins aubergine and Argonaute 3 and in mice, the piwi proteins Piwil2 and Piwil4.

Identifier: GO:0140965
Synonyms: ping-pong derived piRNA; secondary piRNA biogenesis; secondary PIWI-associated RNA processing
Parent terms: is a piRNA processing
Aspect: biological process
Evidence codes: IBA biological aspect of ancestor; IEA electronic annotation

Genes annotated directly (3):
- GTSF1 (gametocyte specific factor 1): involved in, IEA
- PIWIL2 (piwi like RNA-mediated gene silencing 2): involved in, IEA
- TDRD12 (tudor domain containing 12): involved in, IBA
